# Aicardi syndrome

Organism: Homo sapiens
Source: Enrichr library Jensen DISEASES
Set type: genes associated with a disease
Resource: http://diseases.jensenlab.org/

Genes (15):
OFD1, GPM6B, AKT3, SOX3, CYS1, CDKL5, IQSEC2, FLNA, MSL3, MSL2, KCNQ2, KANTR, SIX3, PCDH19, KAT8
